GO term: nitrate efflux transmembrane transporter activity
Species: Arabidopsis thaliana
Database: Gene Ontology annotations
Description: Enables the transfer of nitrate from the inside of the cell to the outside of the cell across a membrane.
Identifier: GO:0010542
Parent terms: is a high-affinity secondary active nitrite transmembrane transporter activity; is a efflux transmembrane transporter activity
Aspect: molecular function
Evidence codes: IMP mutant phenotype

Genes annotated directly (1):
- NAXT1 (nitrate excretion transporter1): enables, IMP PMID:17993627
